AK3
Homo sapiens, miEAA, NPInter mature

microRNAs (4):
- hsa-miR-150-3p
- hsa-miR-548l
- hsa-miR-3065-3p
- hsa-miR-1227-3p
